Disease: Autosomal recessive generalized dystrophic epidermolysis bullosa, severe form
Species: Homo sapiens
Database: Orphanet rare diseases and associated genes
Description: A severe form of dystrophic epidermolysis bullosa (DEB) characterized by generalized cutaneous and mucosal blistering and scarring associated with severe deformities and major extracutaneous involvement.
Identifier: ORPHA:79408
Parent terms: is a Dystrophic epidermolysis bullosa; is a Rare genetic disorder with corneal involvement as a major feature; is a Rare disorder with corneal involvement as a major feature

Associated genes (2):
- COL7A1 (collagen type VII alpha 1 chain): disease-causing germline mutation(s) (loss of function)
- MMP1 (matrix metallopeptidase 1): modifying germline mutation, (not yet assessed)
